Organism: Homo sapiens
Source: Harmonizome dataset GO Biological Process Annotations 2023
Set type: biological process
Association: gene-biological process associations from curated gene annotations
Measurement: association by literature curation

Genes (26):
- ADAM10 (ADAM metallopeptidase domain 10)
- OXSR1 (oxidative stress responsive kinase 1)
- TMEM102 (transmembrane protein 102)
- DOCK8 (dedicator of cytokinesis 8)
- XCL2 (X-C motif chemokine ligand 2)
- ADAM17 (ADAM metallopeptidase domain 17)
- WNK1 (WNK lysine deficient protein kinase 1)
- CCL5 (C-C motif chemokine ligand 5)
- CCL20 (C-C motif chemokine ligand 20)
- CXCL10 (C-X-C motif chemokine ligand 10)
- CCL21 (C-C motif chemokine ligand 21)
- WNT5A (Wnt family member 5A)
- AIF1 (allograft inflammatory factor 1)
- APP (amyloid beta precursor protein)
- S100A7 (S100 calcium binding protein A7)
- SPN (sialophorin)
- PYCARD (PYD and CARD domain containing)
- XCL1 (X-C motif chemokine ligand 1)
- CCR2 (C-C motif chemokine receptor 2)
- STK39 (serine/threonine kinase 39)
- CXCL13 (C-X-C motif chemokine ligand 13)
- ABL2 (ABL proto-oncogene 2, non-receptor tyrosine kinase)
- CXCL12 (C-X-C motif chemokine ligand 12)
- ABL1 (ABL proto-oncogene 1, non-receptor tyrosine kinase)
- RHOA (ras homolog family member A)
- TNFRSF14 (TNF receptor superfamily member 14)

Gene list: positive regulation of T cell migration
Any process that activates or increases the frequency, rate or extent of T cell migration. (Gene Ontology, GO_2000406)
Link: http://amigo.geneontology.org/amigo/term/GO_2000406
